microRNA set: Insulin secretion
Species: Rattus norvegicus
Database: miEAA, KEGG mature

microRNAs (12):
rno-miR-128-3p rno-miR-145-5p rno-miR-146a-5p rno-miR-181a-5p rno-miR-24-3p rno-miR-298-5p rno-miR-29a-3p rno-miR-29b-3p rno-miR-29c-3p rno-miR-30c-5p rno-miR-497-5p rno-miR-9a-3p
